Disease: Hypoplasia of mandible relative to maxilla
Species: Homo sapiens
Database: DisGeNET, all sources
UMLS: C4732857
Class: Congenital Abnormality

Score 0.1 to 0.3 (6):
ERCC2, ERCC3, GTF2E2, RNF113A, MPLKIP, GTF2H5
